detection of oxidative stress
Macaca mulatta, Gene Ontology annotations

The series of events in which a stimulus indicating oxidative stress is received and converted into a molecular signal.

Identifier: GO:0070994
Parent terms: is a response to oxidative stress
Aspect: biological process
Evidence codes: IEA electronic annotation

Genes annotated directly (1):
- PARK7 (Parkinsonism associated deglycase): involved in, IEA
